Organism: Homo sapiens
Source: Enrichr library Reactome 2022
Set type: genes taking part in a curated pathway
Resource: https://reactome.org/download-data

Genes (16):
HMOX2, SLCO2B1, ABCG2, GUSB, BLVRA, ALB, UGT1A4, SLCO1B1, BLVRB, UGT1A1, GSTA1, SLCO1B3, FABP1, ABCC2, ABCC1, HMOX1

Gene set: Heme Degradation R-HSA-189483
